hsa-miR-483-3p
Homo sapiens, DIANA-TarBase v9

Targets supported by HITS-CLIP (76):
SDCCAG8, PTPRB, ENSG00000289027, CANX, SND1, ZNF385D, GRIN2A, HSP90B1, ANKRD12, USP34, BATF3, RLF, WDR44, SPAG9, BIN1, NONO, MAP2, SMC1A, SCAF11, NSMCE3, KRIT1, PNISR, ILF2, HSPA9, DST,
ANXA5, EIF2S3, GON4L, DNAJC6, ANKFY1, NCS1, DDHD2, CREBL2, GET4, MAML1, ABL2, PLXNA4, PIK3R3, HIVEP2, FDFT1, PJA1, ADAM23, CHD7, ZBTB37, PLEKHA6, KIF3B, WASHC5, CELSR2, ASTN1, CCT5,
ANAPC11, P3R3URF-PIK3R3, DCAF8, MORC2, SESTD1, RAPGEF2, NCOA7, CNNM2, TTN, GPI, NRAS, OGT, KCNQ3, UGGT1, TRIP12, YTHDC1, SLC29A1, INPP5F, EIF4B, RPE, SLC25A46, CRIP2, NBR1, THRAP3, ENSG00000285953,
HADHA

Targets supported by HITS-CLIP, Microarrays (1):
- H2BC4 (H2B clustered histone 4)

Targets supported by HITS-CLIP, RNA-Seq (1):
- PRKDC (protein kinase, DNA-activated, catalytic subunit)

Targets supported by Microarrays (44):
- ABAT (4-aminobutyrate aminotransferase)
- AGO2 (argonaute RISC catalytic component 2)
- ANKRA2 (ankyrin repeat family A member 2)
- ANKRD46 (ankyrin repeat domain 46)
- ARL5B (ARF like GTPase 5B)
- ARRDC3 (arrestin domain containing 3)
- BCLAF3 (BCLAF1 and THRAP3 family member 3)
- CHIC1 (cysteine rich hydrophobic domain 1)
- DICER1 (dicer 1, ribonuclease III)
- DSP (desmoplakin)
- EGR1 (early growth response 1)
- FMO1 (flavin containing dimethylaniline monoxygenase 1)
- FOS (Fos proto-oncogene, AP-1 transcription factor subunit)
- H2AC6 (H2A clustered histone 6)
- H2BC12 (H2B clustered histone 12)
- H2BC5 (H2B clustered histone 5)
- H4C8 (H4 clustered histone 8)
- HEATR5A (HEAT repeat containing 5A)
- HERPUD2 (HERPUD family member 2)
- KLHL28 (kelch like family member 28)
- KPNA5 (karyopherin subunit alpha 5)
- KRT6A (keratin 6A)
- LCORL (ligand dependent nuclear receptor corepressor like)
- MANSC1 (MANSC domain containing 1)
- MBD5 (methyl-CpG binding domain protein 5)
- MICU3 (mitochondrial calcium uptake 3)
- PGM2L1 (phosphoglucomutase 2 like 1)
- PIGM (phosphatidylinositol glycan anchor biosynthesis class M)
- PLSCR4 (phospholipid scramblase 4)
- PPP3CB (protein phosphatase 3 catalytic subunit beta)
- RHOB (ras homolog family member B)
- RXFP2 (relaxin family peptide receptor 2)
- SLITRK6 (SLIT and NTRK like family member 6)
- SPRED1 (sprouty related EVH1 domain containing 1)
- STK33 (serine/threonine kinase 33)
- TGDS (TDP-glucose 4,6-dehydratase)
- TNRC6B (trinucleotide repeat containing adaptor 6B)
- TPST2 (tyrosylprotein sulfotransferase 2)
- TYRP1 (tyrosinase related protein 1)
- ZBED8L (ZBED8 like)
- ZC3HAV1L (ZC3HAV1 like)
- ZCCHC7 (zinc finger CCHC-type containing 7)
- ZNF124 (zinc finger protein 124)
- ZNF792 (zinc finger protein 792)

Targets supported by Microarrays, RNA-Seq (2):
- DUSP6 (dual specificity phosphatase 6)
- PNRC1 (proline rich nuclear receptor coactivator 1)

Targets supported by RNA-Seq (182):
ABCC4, ABI1, ABL1, ACADS, ACVRL1, AGR2, ALAD, ALCAM, ANXA13, ARID1B, ARSJ, B3GNT6, BAG2, BCAS1, BCL11A, BEND7, BMP7, BRD3, BTG1, C9orf78, CAMK1D, CAMK2D, CD37, CD99, CDK5RAP2,
CEBPD, CECR2, CHN2, CKB, CNKSR3, CNTD1, CNTRL, CS, CTNNAL1, DDAH2, DDOST, DDX3Y, DIP2C, DYNLT1, EEA1, EFNA2, EIF1AY, ELAPOR1, ELL2, ERBB3, EXOSC2, FABP5, FAM13A, FAM171A1, FBP1,
FBRSL1, FCGBP, FER, FNBP1, FOXO1, FOXP1, GAL, GAPVD1, GATC, GJB1, GLTP, GNAQ, GPRIN3, GUCA2A, GXYLT2, HAVCR1, HES6, HIC2, HMG20B, HMGCS1, HOXB5, HOXB6, HPCAL1, HR, IDH1,
IDI1, IGFBP2, IL1R2, ISCU, ITGA1, KDM3A, KIF21A, KLHL36, L1TD1, LPAR3, MAP4K4, MAPKAP1, MARCKS, MCM4, MCRS1, MED13L, MLXIP, MXRA7, MYO1A, NAP1L1, NCOA1, NDRG1, NDUFA8, NECTIN3, NEDD9,
NEK6, NEURL1, NF2, NHS, NIPSNAP1, NMT2, NOX1, NR6A1, NTMT1, NUP214, ORM1, PAPSS2, PBX3, PCMTD1, PDE3A, PDK3, PGAP1, PKP2, PPHLN1, PPM1F, PRAC1, PRRC2B, PRRG4, PSMB7, PUM2,
RAB14, RAB5B, RABGAP1, RAPGEF1, REG4, RGMB, RGPD5, RIPPLY3, RPL35, SARNP, SATB1, SCIN, SIDT1, SLC25A6, SLC40A1, SMAGP, SMIM14, SNX9, SOAT1, SOWAHA, SPINK1, SPINK4, SSH2, ST3GAL1, ST6GALNAC1,
STEAP2, STOX1, STRBP, SULF2, SYCP3, SYNJ2, SYTL2, TAC1, TAOK3, TENT5C, TESC, TLE1, TMEM181, TMT1A, TRAPPC6A, TYMS, UBE2V2, URAD, UTP14C, VENTX, VPS37B, WFDC2, XBP1, YIPF4, ZBTB10,
ZBTB43, ZFP41, ZHX1, ZMIZ1, ZNF280B, ZNF33B, ZNF562

Targets supported by qCLASH (2):
API5, INPP5D
